Retinoblastima cells, Liver
Mus musculus, singleCellBase

Papers: Intestinal IL-17R Signaling Constrains IL-18-Driven Liver Inflammation by the Regulation of Microbiome-Derived Products
Tissue: Liver

Markers, PMID 31747600 (6):
- Bpgm (2,3-bisphosphoglycerate mutase)
- Hba-a1 (hemoglobin alpha, adult chain 1)
- Hba-a2 (hemoglobin alpha, adult chain 2)
- Hbb-bs (hemoglobin, beta adult s chain)
- Hbb-bt (hemoglobin, beta adult t chain)
- Snca (synuclein, alpha)
